Organism: Homo sapiens
Source: Enrichr library ChEA 2022
Set type: target genes near binding peaks of a transcription factor in ChIP experiments
Resource: https://maayanlab.cloud/chea3/

Genes (668):
SGCG, DRD2, RAB35, PSG8, INHBA, NOVA1, TRIM9, PRDM5, RHEB, TMCC3, EDN2, NXPH1, MC3R, MEIS1, BTD, EGLN3, PCDH8, ETV6, ATN1, ATP4A, IMPA2, ASCL1, SMOC1, RAB21, FGD4,
SIRT4, ZNF10, DTX3, SCRT2, BACH2, CHST3, BCL3, SSR2, FZD7, MKNK1, TRIO, TAL1, OR6S1, KCNK1, PPIF, SFTA2, ABI1, PAX6, DAD1, STAG2, WT1, DHRS3, EMX2, TLR5, EBPL,
PIN4, OLIG2, HPCA, ULK1, THOC1, BST1, DLX5, NELL2, DKK3, TRPA1, PSG1, TSN, NDRG1, GRPR, SHC3, NCAM2, FAM3C, CALN1, VRK2, DHX15, VIPR2, RGS20, DOCK5, COG6, ARL4A,
TRHDE, TGDS, UBE2H, RUNX3, EFNA5, CNGA3, HPS3, IGBP1, CCND2, ASNS, MKLN1, PDE1C, FHIT, IL2RG, MYOM2, RAB18, ADCY1, DEK, ERBB3, WNT7A, DPP4, BMP7, KCNA4, ZP4, FZD8,
LYN, BBS4, NPM2, EMP1, AP1S3, DLX1, CREB1, FOXJ2, PINK1, OR1A2, LIMK1, KCNH4, KCND2, MMRN2, FMOD, CD9, PTPRU, NPTX2, GPR31, ERI1, OAZ2, FZD1, KCNH1, CUL3, BAMBI,
ATL1, SENP2, RAB3B, PDE1B, ZNF28, MGAT1, PODXL, EFNB1, DGKI, TREM2, CLCN5, OR2V2, BMF, LRRC7, PTN, STAC, PMS1, FGF9, CETN3, KCNC1, STK39, ALS2, KLF6, GRID1, MCM5,
SND1, OR1L4, FRAT2, MGMT, IGF1R, LIFR, SOX17, ABCA4, PROX1, MS4A7, GAGE1, ZNF80, AP4M1, PSG11, CD180, XPOT, SNW1, OST4, PTPRG, TLN2, HCLS1, BAG3, CAP1, TFF3, MKRN1,
PIAS1, CABP2, RAI2, CD44, DTNB, PLK3, WEE1, CNOT8, PDIA4, FMO1, GDF11, DKKL1, RORA, JAG1, GSK3B, WWP2, ALDH2, DCD, DLG1, FER, BMP4, AICDA, GSC, TAL2, GFI1,
SYN1, DDR2, ACSL3, ZNF8, AOAH, PEX5, PDE3A, BRD1, NMI, CDX2, FLRT2, RAP1A, GLI3, IPO8, TYRO3, INHA, MEOX2, MEF2C, HEY1, RAP2A, CDK6, SYN3, FOXD3, RASA3, OR4M2,
DLX6, MDN1, OAT, RALA, HAND1, XRCC2, SYT3, ID4, NR2E1, CALCB, PDK1, SESN3, NPY1R, ZNF12, RFPL2, SLIT1, GDF2, KIF2C, CRADD, GAB2, TGM4, GNAI1, SMOC2, FGF2, BRD2,
KCNQ1, ADCY5, LRP2, CAV3, CST8, ARX, TPH2, EPS8, MATN1, BSND, FBXL7, RAB20, THOC3, UNC5D, FOXL1, HSPB1, SSB, FGF6, CRHBP, MYEOV, FURIN, E2F1, ELK3, RAB2A, MYO10,
TBX20, OR5H2, NPY4R, CCDC6, FZD3, ZIC5, RCC1, NEBL, MSH2, POGZ, SGK1, DDX50, FOXD2, HMGN3, DLL1, FN3K, EEA1, C1QA, LZTS1, SSPN, STX11, CSRP2, CHKA, BNIP3, SMC3,
SMO, FANCF, ZNF77, UNC5B, PKHD1, MGAT5, AASS, KLF5, CNR2, AP2A2, ADCY2, MYO7A, GAS7, PRKX, STIM1, FAM3D, SSBP3, EREG, GHRHR, KCNA3, OR4Q3, MFAP1, ZNF32, FOXF1, FGF14,
NDRG2, WFDC1, PUM1, ANXA2, RYR2, RFXAP, MMP25, SOX8, GPR26, GNPAT, CRYAA, RET, EVL, FGF20, LSAMP, MSX1, AKAP3, DAPK1, CHD7, FBLN5, EPHA1, ID2, HTRA1, MYO5A, PARP1,
PTPN2, VSIG4, ZFP1, OPTN, ZNF45, LAD1, PRDX4, ZNF14, SALL1, SIX6, AHSP, LRRC2, LTBP2, PSG5, PSG3, TIMP4, CMC2, CCR4, KCNF1, TERF2, RAB17, ARRB1, XRN2, PAX9, LPIN1,
SKP2, TTLL2, DGKD, OR4D9, HIF1A, KCNE4, ACTN4, LRP5, KCNA1, FOXN3, PARP4, TAF7, GREM2, MGLL, LEF1, FBXL4, BTG1, OR2J2, SDF2, ENPP7, SNTG1, MTPN, NCF4, CSMD2, GPC1,
CPXM2, GRIK3, WNT6, HOOK1, ERBB4, SYNPR, PRL, MYH7, IRS2, ETFB, ID1, WNT5A, PLEK2, PTMS, GPC3, TBX3, OR6Q1, ZIM2, CD38, LRIG2, CFTR, ZNF26, FSTL1, RPE65, CBLN1,
SMYD2, MGST1, LDHB, CAP2, CEBPZ, ANXA8, EOMES, WDR11, WDFY2, IPO11, MYF6, ZNF91, ASB10, BCL9, ANKH, SCN7A, TBR1, BCAT1, SGPP2, DLX2, KIF25, MSRA, SULF2, OR1G1, PZP,
ACADM, SMAD1, SPIN3, SFRP1, FUT8, MMAA, SVIL, GPC6, ARL2, NEK7, SHOX, GALC, GGH, EXT2, MYO5C, LHX9, GFRA1, COG5, JAG2, CSRP3, GDNF, DCP1A, ZNF20, DDX10, INSM1,
TIAM1, PREX1, UCP1, KCNA5, GPR39, PARVG, SP4, VAPB, CHST7, UPP1, CUL2, CHST1, CLIC4, AGGF1, HGD, OTX2, ZIC2, SOX9, TLR3, BTNL8, LY96, ERCC6, FRG1, TEX28, MTM1,
NOS3, CPSF2, PHF14, KLF12, ERC2, GRB14, IRS1, HRK, SASH1, PNOC, DCTD, TEAD1, DAZL, FGF23, MCPH1, P2RY4, TGIF2, LRFN2, PSG2, DHX34, RAMP1, FCN2, PNMA2, SNX8, NINJ2,
ZNF35, THRB, TULP4, FMN2, RAP2B, WNT11, BMS1, OLIG3, PIM2, NUP50, EFNB2, PRDM1, LMO3, PDCD2, VGF, GHR, SYT12, AHR, ADA, BDNF, ST14, SOX21, BMPR2, BTNL2, LRCH4,
LHX4, TDP1, VRK1, MYO3A, RAB30, CBLB, ZFP37, SNX19, HSPB8, ISL1, POMT1, PAPPA, CHD2, NFIA, NCOA1, CCL4, SSBP2, GPC4, CUL4B, KCND3, FAM9C, SOX1, AKAP9, UPP2, LIPH,
NNMT, ZBED1, DMAP1, CNIH3, CMC1, NHS, STAT1, PIM1, IRX2, BMPER, EPHA4, ZNF16, EPHA7, PARVA, APBA2, ACTN1, KLF15, CD2, RWDD3, IL12B, NCS1, ENC1, MEP1A, DOK2, RRAS2,
FOLH1, LRFN5, MYO3B, PAK2, ZNF84, FOXL2, MSH6, P2RX3, DSCAM, MKRN3, ZNF93, DYRK2, TKT, OR4F3, PITX1, TBL1X, SYT10, HAND2, TRABD, ZNF43, SFTPD, FOXB1, NR4A3, ACVR1, PDIA3,
RIPK1, SOST, STAG3, DKK2, CSAD, LHX5, INHBE, OR4N4, BUB3, TBX15, PARN, TTC19, FOXP1, SALL3, IRX1, TOP1, ESM1, USP9Y, ING5, RNH1, LCP2, ALX4, SIX1, MTMR7, KCNG1,
PDPK1, PPIH, EDEM1, IL1R1, NXPH2, NFAM1, S100Z, DPF3, RAD18, IL9R, GBX2, LBR, HUNK, NOCT, EMP2, RFPL3, MTX2, NRF1

Set: TRIM28 17542650 ChIP-ChIP NTERA2 Human
Study: PMID:17542650
